# dihydroorotate dehydrogenase (quinone) activity

Organism: Canis lupus familiaris
Source: Gene Ontology annotations
Aspect: molecular function
Evidence codes: IEA electronic annotation

(S)-dihydroorotate + a quinone = orotate + a quinol.

Genes annotated directly (1):
- DHODH (dihydroorotate dehydrogenase (quinone)): enables, IEA

Identifier: GO:0106430
Parent terms: is a dihydroorotate dehydrogenase activity; is a oxidoreductase activity, acting on the CH-CH group of donors, quinone or related compound as acceptor
